THEMIS+ ENPEP+ Layer 3 Glutamatergic Neuron CL0000679
Homo sapiens, Enrichr library Azimuth Cell Types 2021

Set type: marker genes of a cell type
Resource: https://azimuth.hubmapconsortium.org/

Genes (10):
ASIC2, ENPEP, FAP, GAP43, ITPR2, KIAA1217, LAMA2, LDB2, PPARGC1A, THEMIS
